Renal Aplasia
Homo sapiens, Enrichr library GeDiPNet 2023

Set type: genes associated with a disease
Resource: http://gedipnet.bicnirrh.res.in/

Genes (51):
- ANKLE2 (ankyrin repeat and LEM domain containing 2)
- ANOS1 (anosmin 1)
- ASPM (assembly factor for spindle microtubules)
- BMP4 (bone morphogenetic protein 4)
- CDC42 (cell division cycle 42)
- CDK5RAP2 (CDK5 regulatory subunit associated protein 2)
- CDK6 (cyclin dependent kinase 6)
- CEP135 (centrosomal protein 135)
- CEP152 (centrosomal protein 152)
- CEP63 (centrosomal protein 63)
- CIT (citron rho-interacting serine/threonine kinase)
- COPB2 (coat protein complex I subunit beta 2)
- CPAP (centrosome assembly and centriole elongation protein)
- CTU2 (cytosolic thiouridylase subunit 2)
- DHCR7 (7-dehydrocholesterol reductase)
- DSTYK (dual serine/threonine and tyrosine protein kinase)
- ERI1 (exoribonuclease 1)
- FGFR3 (fibroblast growth factor receptor 3)
- FRAS1 (Fraser extracellular matrix complex subunit 1)
- FREM1 (FRAS1 related extracellular matrix 1)
- FREM2 (FRAS1 related extracellular matrix 2)
- GATA3 (GATA binding protein 3)
- GLI3 (GLI family zinc finger 3)
- GREB1L (GREB1 like retinoic acid receptor coactivator)
- KIF14 (kinesin family member 14)
- KNL1 (kinetochore scaffold 1)
- KYNU (kynureninase)
- MBTPS2 (membrane bound transcription factor peptidase, site 2)
- MCPH1 (microcephalin 1)
- MFSD2A (MFSD2 lysolipid transporter A, lysophospholipid)
- NCAPD3 (non-SMC condensin II complex subunit D3)
- PHC1 (polyhomeotic homolog 1)
- PROKR2 (prokineticin receptor 2)
- PTPN11 (protein tyrosine phosphatase non-receptor type 11)
- PUF60 (poly(U) binding splicing factor 60)
- PYCR2 (pyrroline-5-carboxylate reductase 2)
- RET (ret proto-oncogene)
- RTTN (rotatin)
- SASS6 (SAS-6 centriolar assembly protein)
- SF3B4 (splicing factor 3b subunit 4)
- SON (SON DNA and RNA binding protein)
- STIL (STIL centriolar assembly protein)
- STS (steroid sulfatase)
- TAF13 (TATA-box binding protein associated factor 13)
- TBX1 (T-box transcription factor 1)
- TMCO1 (transmembrane and coiled-coil domains 1)
- TNXB (tenascin XB)
- TRAPPC14 (trafficking protein particle complex subunit 14)
- UPK3A (uroplakin 3A)
- WDR62 (WD repeat domain 62)
- XRCC4 (X-ray repair cross complementing 4)
